microRNA set: ATOH8
Species: Homo sapiens
Database: miEAA, TransmiR Transcription factors precursor

microRNAs (2):
hsa-mir-126 hsa-mir-221
